Organism: Homo sapiens
Source: Harmonizome dataset Pathway Commons Protein-Protein Interactions
Set type: interacting protein
Association: protein-protein associations from low-throughput or high-throughput protein-protein interaction data
Measurement: association by data aggregation

Genes (1957):
UQCRB, GIGYF1, TIMM21, SEC24C, CSF1, SNRNP70, SFPQ, SERPINB4, MRPS18B, QKI, ARF5, GTF3C1, MRPL28, PRPH, MARS1, COXFA4, DHX36, JUP, SLC25A33, IARS1, KHSRP, CNBP, SMCHD1, SSR1, WDR36,
YWHAE, PSMB2, SLC25A18, HNRNPA1, IKBKG, H2AZ1, PRR4, ACTR2, ANKFY1, HDHD5, HSPA6, CEPT1, RPSA, THOC2, S100A11, PARS2, DIAPH1, MLF2, PUF60, HBG2, KRT4, CDV3, MRPS14, CCT5, PRDX6,
GART, NOP2, ATG4A, NUDT1, HSPE1, DAZAP1, CNOT11, AZGP1, MRTFA, PFDN2, SDHC, HSPH1, COPS6, MRPL18, ALDH1L2, RPS21, BCKDHA, CNN3, NDUFA2, HSPBP1, RUVBL2, MTPAP, CHCHD6, TARDBP, NRDC,
BAG2, BCAP31, CSDE1, IPO8, FBL, PI4KA, PGK1, UBA5, AMPD1, NUP155, PPID, PLIN3, CDK1, LRPPRC, PIN1, KTN1, WDR5, RBMX, RDX, RASSF5, USP48, PPP2R5E, ACOT9, DHCR7, TARS2,
DHCR24, GALK1, CPNE1, GCDH, SDF2L1, MRPL27, ZNF354B, PLEC, ERBIN, DDX3X, WIPF1, TMOD3, NXF1, STBD1, TM9SF2, PEF1, NAP1L1, ACTBL2, MMS19, NDUFA8, ESYT1, PRDX1, PPT1, CNTN5, RAB14,
SFN, SLC39A7, ANK2, ELOB, NUDC, SETX, MOB1A, COPG1, NKTR, LUC7L2, TOP2A, PDHB, LSM3, MAX, PTBP1, CBS, MRPL24, MRPL2, CDC26, NOLC1, NQO1, MRPS23, CDKN2A, STOM, SRSF11,
PGRMC2, KRT16, ARHGAP4, MRPS26, MYO18A, NUP88, SUN2, RPL13A, STUB1, C8orf33, HSPA1L, RPL29, RSL1D1, EIF4G3, PSMC2, RUNX2, LYPLAL1, RUNX1, DHX9, YBX1, HP1BP3, USP15, GFPT2, HNRNPL, SCO2,
SRI, RAN, U2SURP, LRRC8C, PRKACB, NTPCR, GATAD2A, GTF3C3, GNL3, FKBP4, GABARAPL2, KIF5A, SYNE2, PRRC2C, VAMP8, RPS10, RAB7A, EIF3E, CHCHD1, BZW1, PSMC5, YARS1, HARS2, PCBP1, CTSH,
GPC6, HNRNPH2, TCP1, UBR4, SLC2A14, DCUN1D1, TGM3, PPP2R2A, ZNF541, ABCD1, RBBP6, TMEM160, MRPL12, PSMD11, RALGAPA1, MRPS25, PITX2, U2AF2, ZC3H18, ALDH2, CARS1, DECR1, ECI1, AARS2, HACD3,
KRT8, PPP1CC, MRPS35, IGF2R, EIF4A1, CARD9, TRIM41, OSBPL8, CLPB, SRSF7, CCDC85C, GTF3C4, BZW2, RUVBL1, CACNA1G, MTHFD1, PRKDC, IL1B, NFKB1, SNRPD2, AGO2, FARS2, AP2M1, POLR2A, AGO3,
IKBKB, SFXN3, VIM, AGK, IDH2, ACTR3, GNB3, YTHDC2, SEC23B, RFT1, RARS1, AFDN, MRM3, DENND6B, H2BC21, MRPS9, HNRNPAB, ELOC, FRMD6, TUBB4B, RHBDD2, AASS, TUBA1A, DNAJA1, LEO1,
KEAP1, MRPL19, VDAC2, SCYL1, CDC42EP1, UFL1, MRPS16, KRT14, RPL15, TRA2A, CROCC, MTAP, ATP6V1A, IRS4, S100A7, NCKAP1L, SLC2A1, DHODH, C1QBP, ACTN2, EEF1A1, RBBP7, PDK3, DDX5, RPS6KA1,
GABRR1, NCAPG, ZNF326, SRSF3, CALM1, CBR3, MMAB, RPL8, ZC3HAV1L, CUL1, TMX1, TUBA8, PTGES3, SUCLG2, MRPS17, H2BC17, MUC5AC, DNAJB12, CTR9, NUCLEOLIN, RPL34, PRPF38B, P4HB, MYO1E, TTC9C,
RASSF1, CAND1, TTBK2, LGALS7B, MRPL48, MRPL49, RPL10A, H1-2, CAT, MDN1, CBL, RPL23, POF1B, RBM39, TUFM, PTCD3, PPIA, MAIP1, PPA2, MRPS21, PRDX4, DLD, FLNB, PPP3CB, RPS19,
PPP2R5C, RPUSD4, OXCT1, SEC22B, RPS18, COX5A, VSIG8, EXOC5, STK4, PSMC3, HADHB, RAB1A, VAT1, AHSA1, LAGE3, U2AF1, SACS, RPL7A, RPL24, SRSF6, EIF4G1, AP2S1, EXOSC2, LLGL1, ACACB,
PLRG1, C3, KLHL12, KRT6C, SRSF2, TIMM23, CYB5B, IQSEC1, MMUT, RAE1, MYL6, GAPDH, PPP1CA, RPS17, SYK, EPS15, ARRB1, STT3A, TMPO, EEF1D, CAD, CKAP4, AGL, LTV1, ATG7,
UBE3C, RPL11, BSG, DNAJC9, SMARCA5, NIPSNAP2, SKP1, XPOT, CYBA, CEP55, NUP93, MYO1D, DBN1, H2BC13, SLC25A22, CALML5, CUL4A, RPTN, F8, CORO7, HM13, NDUFS8, GNAS, ACTN3, MAP1B,
CHP1, BRD10, UBL5, BEND5, NUP188, AIMP2, ATM, TDG, ZCCHC8, DGKE, RAB15, GRWD1, DLAT, FLAD1, DNAJA4, SEC11C, ENO2, GLRX3, TMEM33, UBE2C, MAP7D1, ITGB2, TMEM205, VTA1, MATN4,
MAP3K7, WDR6, JUN, PLA2G4A, TMLHE, ATG3, RFC3, KPNB1, IGF2BP2, CLSTN1, TUBB6, DAD1, DYNC1I2, LYAR, AHNAK2, KRT10, HSPA8, USP10, DRG1, YWHAH, PCM1, TAGLN2, HOXB5, EIF3D, RPS5,
MGME1, YAF2, EPS15L1, BUB1, KRT35, PES1, ARHGEF7, OXA1L, FANCI, TAF15, KBTBD6, DCTN2, MIB1, BYSL, FOXK1, ATP5F1D, TEX10, PLAA, GOLGA7, SAR1B, FBXO6, ABHD12, UQCRC1, SHANK2, FKBP8,
UQCRFS1, RAVER1, DDX27, MRPL21, MRPL14, MAP3K1, DOK1, KRT31, RAB21, LYPLA1, MCM6, H2AZ2, MTA2, TUT4, FAF2, CCT8, MRPS10, SUCLG1, ISCA1, TMC1, MRPS15, SHE, ABCE1, BCAS2, LIN7A,
SRPRB, PSMC4, MCCC2, RANBP6, EPDR1, SDC3, SERPINB3, CSNK1A1L, HNRNPH3, OPLAH, PGD, GPC4, EIF3C, IDH1, SLC37A4, NUDT21, FNIP1, LARP1, LGMN, IQGAP2, ABCB7, RPL35A, RNMT, ALDH3A2, GSN,
ADNP, GTF3C5, PRPF6, CCT4, G3BP2, FLOT1, KIF5B, AP2B1, IPO5, CYP4Z2P, HNRNPK, NOA1, CCAR1, CDC37, MSH6, HNRNPA3, HIP1, PHF6, EIF5A, EIF6, ALAD, RAB35, FAM91A1, NDUFA5, LCP1,
RFC1, PNP, MCM4, ETV6, KRT13, RFC5, CFAP91, YARS2, ANXA7, NUP98, CYCS, NUP214, ITGA4, AHNAK, ACTA2, EIF4A2, KLF10, UBE2S, MYH9, BOLA2, HSP90AB4P, PSMD6, FLCN, STOML2, DENND3,
TNPO2, UCK2, PAIP2, SLC25A13, MRPL47, BPNT2, HMGA1, MRPS7, TYMS, RIMS2, SUPT16H, ALG1, CCT2, SNRPE, TCOF1, CPSF1, KRT17, IST1, TUBB, DYNC1H1, DDB1, PSMC6, POLDIP2, RPS25, CUL5,
SND1, RPL4, PURA, COX6C, GTF2I, FUBP1, MRPL11, MAP3K5, ERLIN2, RAB11A, LARS1, HSP90AB2P, INPPL1, CUL3, VARS1, DHX16, EEF2, PPP2CB, SUMO2, DGKZ, COPS5, GP1BB, RAP2B, FAR1, PDCD10,
COASY, DSG4, MYCBP2, SMC3, SRSF1, RPS9, PSMB5, DDOST, LMAN1, HSP90AA2P, SF3B1, EHHADH, RPL28, TRUB2, RAB5C, ALYREF, SLC1A5, MRPL54, SPTAN1, CSE1L, SNRPG, HNRNPU, MRPL44, NSUN4, TAP1,
FAM186B, KRT3, GTPBP4, CBX3, PPIP5K2, ATP2A3, ME2, ACADVL, TMED10, PSMD7, MRPL50, KIF20B, RPS7, EIF2S1, PDLIM4, RCBTB1, XRCC4, RAG1, H1-4, ERLIN1, PSMD1, TFRC, KRT6B, SCYL2, CAPN2,
DSC2, CARM1, POLR1F, ILF2, ARL2, MCM7, DDX1, EBNA1BP2, TUBA1C, DNM1L, HADHA, SMYD4, NGRN, WDR26, MAGI1, PKP1, MIDEAS, THNSL1, CDK4, NUP210, EIF4B, SBNO2, TRIP13, UBE2NL, SARS1,
PRRC2A, PPP6R3, PEBP1, LIMA1, ALDH18A1, RCC2, DHRS7B, CSNK2A2, ABCA1, SLC25A12, MAPRE1, MDH2, HNRNPDL, MRPL55, TAF2, RPL22, RPL38, CYB5R3, PABPC3, RPLP0, EXOSC10, EXOSC4, NEDD4, RCN2, RPL32,
H1-0, RPS24, KCTD12, PGAM5, DGAT2L7P, NOMO1, RNH1, EIF4H, ATP2B1, PSMA7, EPHX1, PPP2CA, TMEM131L, ATP5PO, UBB, H2AC4, ECH1, MRPS34, ELFN1, TOMM70, TNS2, PSMA1, EXOSC1, NME1, RBFA,
CDC5L, MAT2A, PFN2, ACAD9, NCSTN, LGALS1, PYCR2, SEC61A1, PSMA3, KDELR2, AKAP8L, RPS11, NKRF, TRAFD1, ATP5PD, STAT1, ACOT8, MRPS31, HIRA, RRP1, OPHN1, CIRBP, MIF, ANXA4, GYS1,
HNRNPC, INSM1, SRSF9, PHB2, RPL21, CTSD, RBM12B, ACLY, XPO4, COPB2, ARPC5L, ALB, LCN12, ENO1, DHX57, CCDC124, LANCL1, PRKAA1, STRAP, SLC25A11, SUMO3, GPI, NDUFS7, PLOD3, PAICS,
HYOU1, SNRNP200, EEF1B2, NDUFS6, TOMM34, NCOR2, C4A, ERH, ZWILCH, KCNAB1, ELMO2, CYRIB, NUDT16L1, DDX28, ACTN4, TRMT10C, TIA1, HSP90AA4P, FZR1, ZC3H7B, EXOSC9, POTEKP, CAPNS1, RPRD2, MRPL13,
KRT76, MRPL15, SCCPDH, MTHFD1L, SHMT2, GADD45GIP1, CTPS2, SNRPF, ERGIC3, MCM3, OGDHL, TUBB8, NAPA, HNRNPR, QPCT, ZC3H4, PSMA4, SARS2, PRKCD, AP1G1, XKRX, ALPK3, YBX3, TSLIG3A, SPIN3,
ITGA5, EIF4G2, RACK1, NIBAN1, AUP1, HIP1R, ATP2B4, SEPTIN7, ZNF638, DARS1, DNAJA3, COX17, KRT85, CAPZB, YTHDF2, POP4, CNOT3, RAC2, NIF3L1, HNRNPUL1, MED12L, MAP4, ATL3, SMC6, TSR2,
ZFHX3, AIFM1, PSMD12, ATAD3A, ATP5F1B, AP1B1, PALD1, ETF1, EIF3K, CACYBP, MCU, MSH2, NOC3L, SAFB, MYBBP1A, EPN1, RFC4, PFKFB3, PRDX2, MALSU1, APEH, EIF4E, MLLT11, SDHB, APRT,
NSF, NEK9, CYFIP2, MACROH2A1, MRPS27, XRCC6, TRAP1, ARL8A, RAB11FIP5, RPL27, NAA10, POLG, PTRH2, MDM2, ILKAP, COPE, ACSM3, STAT3, IGKV1-5, SDCBP, S100A9, SRSF10, VAMP3, DNAJC11, BCL2L2-PABPN1,
UBR5, DNAJC7, STON2, NEK1, BAG6, FOSL2, MYC, PREX2, RAB10, RPS6KA3, RTRAF, ATP5MG, SF1, DOK7, YWHAB, CLNS1A, EIF3A, TNPO1, RFX7, ABRA, MRPL40, FOXC2, MRPS11, SRRM2, CTNNA1,
AP4B1, GARS1, NUP205, DIRAS2, USP36, CUL4B, SERPINB2, EIF5A2, GMPPA, ARID4B, YWHAG, RANGAP1, RPL5, TNRC6B, PTCD1, SCAP, RPF2, RARS2, MOGS, RFC2, ATP2B3, MEMO1, SLC7A5, HNRNPA2B1, RPS3A,
PTPN11, MCM5, RAB39A, ACOX1, LAMP1, DKC1, MRPL3, ATP1A3, BICRA, IKBIP, FERMT3, EIF2AK4, DDX39B, CSNK2A1, ZNG1F, CBFB, SRRT, SLC25A21, RPP30, CAPN1, H2AC21, RPL7L1, TEX2, IGHG1, DDX18,
RRP1B, RBM34, PDS5B, MRPL10, ALDH9A1, ZNF740, IPO9, SMC1A, KHDRBS1, SNX19, KLC1, GLUD1, TMEM14B, IGF2BP3, TP53, F7, NCOA5, RAB1B, RPS27, CDIPT, XYLT1, BUB3, TRIM28, TPI1, NDUFA13,
PUSL1, DOCK8, WDFY3, MRPS18A, PSPC1, PSMD13, ATP1A2, COA6, ANKHD1, CSTA, OSGEP, FSCN1, CDK13, ACTG1, PRKCZ, FOXK2, CHAF1B, PDIA6, ATP2A2, MRPL39, FN1, KIF12, ATP6V1B2, STAT5B, EXOSC3,
TGM1, RPN2, RPS3, DPF2, NONO, RBM4, TBC1D2B, PPA1, RBM10, AAMP, HBZ, TUBB2B, RANBP9, EWSR1, CIZ1, RCC1L, TECR, SLC27A2, MTA1, SF3B3, SURF4, TAB1, COPRS, IL16, EPRS1,
UPF1, ANLN, PMPCB, MRPL16, ZYX, PCCB, UBA7, KRT78, BLVRB, PRDX3, SIPA1L3, ACP1, RPL37A, EEF1G, TXN, LYPLA2, WDR62, TRABD2A, VPS35, SYNGR1, MYO1C, MAGED2, XRCC5, CD2AP, DHX8,
DNMT1, HNRNPA0, EMD, MRPL1, ADAMTSL4, PFN1, DNAAF4, TTC1, PLS1, ATG16L1, TRPV4, MRPL43, PNKD, PGAM2, GNB1L, SF3B2, PUM1, GABARAPL1, SSR3, ETV3, DHRS7, GNAL, HNRNPD, S100A8, NACA,
SERPINH1, PTPN23, PELO, WDR77, PPIL1, MRM1, CHMP2A, CTPS1, MYO1B, PPP1CB, CYP2C8, KALRN, NCBP1, CYP2U1, RPL10L, AP2A1, HAX1, SUCLA2, MRPL32, SQOR, ARG1, LGALS3BP, CHTOP, VCL, TUBAL3,
PAFAH1B3, RPL19, ATXN10, FYCO1, CLINT1, CSNK1A1, CTTN, NAA15, TUBB4A, MRPL51, SMARCC1, TFB1M, TARS1, LRRC59, RPS6, ABCB1, AIFM2, PPM1A, NCOA7, LRRC15, HSD17B4, QARS, ARF1, AURKB, RPLP1,
DNAJB1, YES1, PRR11, UBD, RBM28, CFL1, FASTKD1, LDHA, SV2A, LUZP1, PICALM, AGPAT1, RPL12, PRH2, CKB, PABPC1, SGO2, RCC1, DAP3, SET, ELAVL1, HDAC2, SDHD, MRPL22, POLR1B,
COPB1, CNOT4, LBX2, HNRNPCL1, XRN2, HUWE1, FXN, EZR, MAP1S, RPL35, FASTKD2, ARPC3, RANBP1, TEFM, RPS28, ITGAL, GRSF1, GID8, SLC25A1, PABPC4, HSPA1B, MCM2, CHMP4B, BPTF, PRPF8,
GAR1, NDUFV2, USP7, ATP2B2, POFUT2, AGO1, KIAA0319, MFHAS1, SCAMP3, ATP5PB, RPS4X, TNPO3, GTF2B, HTATSF1, ZNF586, SMC4, DDX24, KMT2A, AK2, RPL31, PLOD1, RPL13, BAG4, CAVIN3, KCNG3,
HLA-B, SF3A1, KRT75, SEC23A, PWP1, DDX17, GEMIN5, SLK, MRPL37, CCM2L, SERBP1, RBBP4, FARSB, GSTK1, CPSF6, GMPS, SNRPD3, SRPRA, HNRNPUL2, UTP18, MAP1A, RBM4B, SEC63, AP3B1, TWNK,
ARHGEF2, IKBKE, TIMM50, XPO1, TIMMDC1, HNRNPH1, SAG, EIF4A3, YWHAQ, MRPL46, HPRT1, ACTC1, NPTX2, ESD, ARHGAP21, EFTUD2, DOCK7, HSPA9, CAMK2D, CPSF7, TENM3, KARS1, PROCR, CSMD2, NPR1,
HSPB1, MRPS24, CAPZA1, SERPINB13, MOV10, IGHG2, PHGDH, DPM1, ADK, HIGD1A, CCT6A, GSK3B, PPP2R1A, PCYOX1, DNAJB11, LRRC8A, PDHA1, TUBA4A, DDX47, TUBB3, ST13, ERP44, H3-4, HBG1, SDF4,
ATP5F1A, NOP10, THOC6, CUL2, EIF3F, MICOS13, THRAP3, H1-1, CENPV, ZBTB40, CPT2, CPT1A, PTK2B, ZNF510, SMARCA4, EIF3L, IRAK1, EIF3H, KIF5C, MRPL41, LRP1B, TMED2, HSP90AB1, KCNH2, OLA1,
STMN1, CSTF3, KRT27, MRPL20, ATP1B3, PYGL, H2BC14, MYH10, CLPX, SPIN1, RBMXL2, PRMT5, ATG4B, LRRC47, GM2A, TRIM21, SMARCC2, ACADM, ATP5PF, CSNK2B, RPS16, SEC24B, CNOT1, MTARC1, SRP14,
SPINDOC, HK2, HK1, CLTCL1, H3-3A, HBA2, FAM117B, STIP1, ZRANB2, FAU, SLC25A6, UBC, STAT2, IPO7, TRPM1, SPTBN1, KANK2, SNRNP27, DDX20, MRPS2, FLG2, MYO1F, NFIL3, MAGEB10, WDR11,
TMPRSS11A, GNA13, PABPN1, CLTB, CORO1C, SPTLC1, UBA52, SLC25A24, MTCH1, SLC25A5, RPL3, OTUD4, VARS2, EPPK1, DNM2, TPR, SART3, MTPN, SYNE1, MRPL9, CYFIP1, LPCAT2, BRWD1, ACTB, COQ8A,
ADRM1, TIAL1, SH3BP1, NDUFS1, YAE1, EP400, DLST, PDCD6, FANCM, TUBB2A, SYNCRIP, UBE2L3, RRS1, SLC25A3, MRPL17, ATP4A, UBA1, DNAH8, PRORP, PSMD9, CCDC47, CALD1, G3BP1, DDX21, TNFRSF18,
KIF2C, MAD2L1, EDC4, STXBP2, SRM, CAPZA2, TENM2, GRB2, ITSN2, RPUSD3, MACROD1, TIMM10, PKM, CHD4, ACAT1, GNAO1, CCT3, PSMB1, UNC80, CDK7, CTSA, POLR3A, SSB, POLD1, NIP7,
CRKL, ATP1A1, HCFC2, ANXA1, GRPEL1, SNX3, PPP2R1B, SLC25A4, CCT7, NEDD8, SEC24A, DIP2B, RTCB, CLTC, MCTP2, CPSF2, PSMD2, HOXA10, SPATA31H1, MRTO4, TOMM22, RAB6A, RPN1, SRPX, HSP90AA1,
NBR1, DUT, RNPS1, CDSN, UBTF, AARS1, NPM1, ARFGAP1, LONP1, KRT77, POLR2E, NOMO3, GTF3C6, APOE, ARHGEF6, CAPRIN1, QPCTL, ATXN2L, UBE2M, FUBP3, MTHFD2, GNA12, RAD23A, ADAMTS20, TTLL12,
CTBP1, GMDS, DDX6, MRRF, IGF2BP1, NPC1L1, BRIX1, SLC16A1, SNRPD1, MTG1, KRT1, SLC3A2, DHX58, RPS26, NDUFAF3, NMT1, GSTP1, PLOD2, CLGN, PSMD14, SF3B4, SNRPA, EPC1, S100A16, CLTA,
SAMHD1, MRPS22, YWHAZ, RBM15, AHCY, BAX, KRT24, LETM1, KPNA2, RPL18, RPL14, KRT5, VDAC1, ABCA9, AGPAT5, TF, MAGED1, RNPEP, DYNC1LI2, IMPDH2, XPO5, SMTN, PPP6C, SNRPB, GFAP,
PFKL, RPL23A, ST6GALNAC6, FLNA, SAFB2, MPP2, TSR1, FASN, ATP6V1D, HSD17B10, COX4I1, GANAB, ACACA, AFG3L2, DDX42, SLIRP, ATP2A1, XPO7, TMEM109, DNM1, MTRF1, SACM1L, RPL26L1, PMPCA, AIMP1,
GFPT1, H4C6, GLA, POLR2H, ILF3, RPL7, RBM15B, FTO, PCBD1, STRBP, PHB1, GYG1, MBD3, LMNB1, IMMT, SSRP1, NAA38, FZD10, DNAJC10, HNRNPM, DHX30, TUBA3C, FTSJ3, FANCD2, SIRT7,
KRT82, VDAC3, FLNC, PDXK, ANP32B, PPM1B, WASHC5, HEATR1, MRGBP, GNAI3, PFKP, COPG2, VCP, TUBA1B, CHI3L1, HMGB2, PACS1, PDCD6IP, ARR3, MDH1, PRKACA, NDUFS2, POLRMT, NOP56, EIF3B,
HEATR3, RBFOX2, MAPK1, STK3, SCRIB, ETFA, NCOR1, KRT71, PPIH, IFIH1, RPS23, HSPD1, RPS6KA2, DCD, DYNC1LI1, GUCY2F, FLOT2, CDK5RAP2, OBSCN, RPL30, ALDOC, FDFT1, RPL6, ALDOA, ATP5MF,
TUBB1, KRT9, OAT, LOX, RPL17, RBM14, MRPS30, WBP2, NAIP, RPS13, MUC3A, DYNLRB1, HARS1, TPP1, AKR7A2, SCFD2, SERPINB8, UBAP2L, PRMT1, GRK2, SUMO1, HSDL2, COPA, RPS20, HSPA4,
RPS2, SYNJ2BP, TNR, M6PR, MAST4, UQCRC2, MRPS5, GLDC, DNM3, ATP5ME, MCF2L2, CLN6, PRPF39, CTNND1, KRT33B, NDUFAF4, GTPBP10, DNAJA2, VTN, CANX, ATP5F1C, SSR4, ZMPSTE24, PGRMC1, AJAP1,
SEC31A, DDX51, NOMO2, LETM2, PHF5A, PHF20, YME1L1, AAK1, KRT6A, PPP1R12A, PRDX5, HSPA4L, VAPA, KIDINS220, RPL26, ESYT2, PCNA, CLPP, MATR3, PLEKHH1, KRT2, DACT1, PPP2R2B, RANBP2, IQCB1,
ATAD3B, EIF3I, SNRPC, IGHM, TPH1, PLS3, KRT80, MRPL58, SRSF4, CNOT10, SRSF5, PSMA6, ATP6V1G2, CALR, SLC25A10, ACTG2, PPP2R3B, GRK3, ATAD1, PRKCI, RO60, PDHA2, HSP90B1, ECPAS, LIMS1,
ZNF106, ACO2, DHX15, ERAL1, SLC25A19, FUS, SEC61B, HBE1, PMVK, HSPA7, GPR158, MRPS28, RPL36, TBL2, DSG1, LMAN2, ALDH1B1, TBC1D15, NOM1, NDUFV1, MRPL4, RPS8, DSP, MTREX, GNAI2,
RAB3GAP2, PRKAR2A, KRT19, GCN1, FRMPD4, RPS14, MACF1, EIF2AK2, SFXN1, RBM22, VCAM1, WDR45B, ATP5MK, TFG, TRRAP, ARCN1, LMNA, PML, PRPF3, HSD17B12, AP3D1, ATAD3C, LBR, PIK3R2, BAHCC1,
TRAK1, PRPF19, RPL18A, CDK3, BABAM2, RAD50, LPCAT1, PSMD3, TRIM45, GABARAP, NRF1, CHCHD3, MAP1LC3A, EEF1A2, NSMAF, NSUN2, ARID5B, CLEC11A, RAB33B, NIPSNAP1, DUSP15, MCAT, SAMM50, RPL10, PARP1,
NAP1L4, MRPS6, MTRES1, ZZEF1, CYRIA, APOBEC3B, VASP, PUS1, KYAT3, ATP6V1H, ARRB2, SUPV3L1, NDUFA9, HAT1, TIMM13, CALCOCO2, LZTR1, CLIC1, SSBP1, NDUFS3, KRTCAP2, OGDH, SMARCB1, PCMT1, CHUK,
COLGALT1, RRM1, ZBTB18, ANKRD17, MBNL1, ZNF703, PDIA3, PADI2, PCBP2, BCLAF1, RPA1, DPYSL2, ASPH, HSPA5, CSTB, ATP1A4, SH3RF1, FAM162A, H1-10, OTULINL, RPS15A, ACTN1, NAV3, POLR1A, PRKAG1,
PSME3, RPS27L, MTIF2, DBT, SQSTM1, TCERG1, TFAM, RAC1, RPLP2, CEP170, PYCR1, RBM3, PRKAR1B, ANXA2, IRGQ, SRP9, C18orf32, PNPT1, SAMD9L, NME4, CAP1, STK38, METTL17, TOP1, LSM2,
PRG4, PIP, PSMC1, RAP1B, HNRNPF, YLPM1, GNAT3

Gene list: SDHA
succinate dehydrogenase complex, subunit A, flavoprotein (Fp). This gene encodes a major catalytic subunit of succinate-ubiquinone oxidoreductase, a complex of the mitochondrial respiratory chain. The complex is composed of four nuclear-encoded subunits and is localized in the mitochondrial inner membrane. Mutations in this gene have been associated with a form of mitochondrial respiratory chain deficiency known as Leigh Syndrome. A pseudogene has been identified on chromosome 3q29. Alternatively spliced transcript variants encoding different isoforms have been found for this gene. [provided by RefSeq, Jun 2014] (NCBI Entrez Gene Database, 6389)
Link: http://www.ncbi.nlm.nih.gov/gene/6389
